Phenotype: resistance to chemicals: increased (tellurite)
Species: Saccharomyces cerevisiae S288C
Database: Saccharomyces Genome Database phenotype annotations
Parent terms: is a resistance to chemicals: increased

Genes whose perturbation gives this phenotype (68):
- ADE1 (phosphoribosylaminoimidazolesuccinocarboxamide synthase): null, homozygous diploid PMID:20675578
- AIM20 (Aim20p): null, homozygous diploid PMID:20675578
- ARP6 (Arp6p): null, homozygous diploid PMID:20675578
- ASC1 (40S ribosomal protein RACK1 ASC1): null, homozygous diploid PMID:20675578
- BEM1 (phosphatidylinositol-3-phosphate-binding protein BEM1): null, homozygous diploid PMID:20675578
- CDC73 (Cdc73p): null, homozygous diploid PMID:20675578
- CHS5 (Chs5p): null, homozygous diploid PMID:20675578
- COX23 (Cox23p): null, homozygous diploid PMID:20675578
- DAL81 (Dal81p): null, homozygous diploid PMID:20675578
- DPH2 (2-(3-amino-3-carboxypropyl)histidine synthase): null, homozygous diploid PMID:20675578
- DUG3 (glutamine amidotransferase subunit DUG3): null, homozygous diploid PMID:20675578
- EDE1 (Ede1p): null, homozygous diploid PMID:20675578
- EMI1 (Emi1p): null, homozygous diploid PMID:20675578
- GPH1 (glycogen phosphorylase): null, homozygous diploid PMID:20675578
- GSH2 (glutathione synthase): null, homozygous diploid PMID:20675578
- IES2 (Ies2p): null, homozygous diploid PMID:20675578
- IMA5 (oligo-1,6-glucosidase IMA5): null, homozygous diploid PMID:20675578
- INO1 (inositol-3-phosphate synthase INO1): null, homozygous diploid PMID:20675578
- INP53 (phosphatidylinositol-3-/phosphoinositide 5-phosphatase INP53): null, homozygous diploid PMID:20675578
- IRC3 (double-stranded DNA-dependent ATPase): null, homozygous diploid PMID:20675578
- LRO1 (phospholipid:diacylglycerol acyltransferase): null, homozygous diploid PMID:20675578
- LYS20 (homocitrate synthase LYS20): null, homozygous diploid PMID:20675578
- MAM33 (Mam33p): null, homozygous diploid PMID:20675578
- MDM12 (ERMES complex subunit MDM12): null, homozygous diploid PMID:20675578
- MET1 (uroporphyrinogen-III C-methyltransferase): null, homozygous diploid PMID:20675578
- MET10 (sulfite reductase subunit alpha): null, homozygous diploid PMID:20675578
- MET13 (methylenetetrahydrofolate reductase (NAD(P)H) MET13): null, homozygous diploid PMID:20675578
- MET14 (adenylyl-sulfate kinase): null, homozygous diploid PMID:20675578
- MET16 (phosphoadenylyl-sulfate reductase (thioredoxin)): null, homozygous diploid PMID:20675578
- MET28 (Met28p): null, homozygous diploid PMID:20675578
- MET3 (sulfate adenylyltransferase): null, homozygous diploid PMID:20675578
- MET5 (sulfite reductase (NADPH) subunit beta): null, homozygous diploid PMID:20675578
- MET6 (5-methyltetrahydropteroyltriglutamate-homocysteine S-methyltransferase): null, homozygous diploid PMID:20675578
- MET8 (bifunctional precorrin-2 dehydrogenase/sirohydrochlorin ferrochelatase MET8): null, homozygous diploid PMID:20675578
- MKS1 (Mks1p): null, homozygous diploid PMID:20675578
- MMM1 (ERMES complex subunit MMM1): null, homozygous diploid PMID:20675578
- MRX11 (Mrx11p): null, homozygous diploid PMID:20675578
- NCL1 (tRNA (cytosine-C5-)-methyltransferase): null, homozygous diploid PMID:20675578
- NOP12 (rRNA-processing protein NOP12): null, homozygous diploid PMID:20675578
- NPR3 (Npr3p): null, homozygous diploid PMID:20675578
- OCA4 (Oca4p): null, homozygous diploid PMID:20675578
- OPT1 (oligopeptide transporter OPT1): null, homozygous diploid PMID:20675578
- PMA2 (H(+)-exporting P2-type ATPase PMA2): null, homozygous diploid PMID:20675578
- PRS5 (ribose phosphate diphosphokinase subunit PRS5): null, homozygous diploid PMID:20675578
- PSG1 (Psg1p): null, homozygous diploid PMID:20675578
- PUS4 (pseudouridine synthase PUS4): null, homozygous diploid PMID:20675578
- RCY1 (Rcy1p): null, homozygous diploid PMID:20675578
- RPL7B (60S ribosomal protein uL30 RPL7B): null, homozygous diploid PMID:20675578
- RPO41 (DNA-directed RNA polymerase): null, homozygous diploid PMID:20675578
- RRT1 (Rrt1p): null, homozygous diploid PMID:20675578
- RTC4 (Rtc4p): null, homozygous diploid PMID:20675578
- RTC5 (Rtc5p): null, homozygous diploid PMID:20675578
- RTC6 (mitochondrial 54S ribosomal protein bL36m RTC6): null, homozygous diploid PMID:20675578
- RTT10 (tRNA (34-2'-O)-methyltransferase regulator RTT10): null, homozygous diploid PMID:20675578
- RTT103 (Rtt103p): null, homozygous diploid PMID:20675578
- SWR1 (chromatin-remodeling protein SWR1): null, homozygous diploid PMID:20675578
- TEF4 (translation elongation factor EF1B gamma): null, homozygous diploid PMID:20675578
- THR1 (homoserine kinase): null, homozygous diploid PMID:20675578
- THR4 (threonine synthase THR4): null, homozygous diploid PMID:20675578
- TMC1 (Tmc1p): null, homozygous diploid PMID:20675578
- TRE1 (Tre1p): null, homozygous diploid PMID:20675578
- TUM1 (thiosulfate sulfurtransferase): null, homozygous diploid PMID:20675578
- UIP4 (Uip4p): null, homozygous diploid PMID:20675578
- YAR1 (Yar1p): null, homozygous diploid PMID:20675578
- YJL120W: null, homozygous diploid PMID:20675578
- YOR008C-A (uncharacterized protein): null, homozygous diploid PMID:20675578
- YOR263C: null, homozygous diploid PMID:20675578
- YUR1 (mannosyltransferase YUR1): null, homozygous diploid PMID:20675578
